# (±)-Equol

Organism: Homo sapiens
Source: Probes & Drugs

Targets (5):
- ESR1 (estrogen receptor 1): biochemical pActivity 5.78
- TAS2R14 (taste 2 receptor member 14): agonist; biochemical pActivity 4.33
- TAS2R39 (taste 2 receptor member 39): agonist; biochemical pActivity 4.25
- UREA: biochemical pActivity 4.03
- UREB: biochemical pActivity 4.03
